Organism: Mus musculus
Source: Alliance of Genome Resources disease annotations
Evidence codes: IEA electronic annotation

Associated genes (1):
- Speg (SPEG complex locus): implicated via orthology, IEA based on SPEG (Hsa)

Disease: centronuclear myopathy 5
An autosomal recessive centronuclear myopathy characterized by severe neonatal hypotonia, respiratory insufficiency, and difficulty feeding that has material basis in homozygous or compound heterozygous mutation in SPEG on 2q35.
Identifier: DOID:0111222
Synonyms: CNM5; SPEG-RELATED CONDITION; SPEG-RELATED CONGENITAL MYOPATHY; SPEG-RELATED DISORDERS
Parent terms: is a autosomal recessive centronuclear myopathy
